Organism: Mus musculus
Source: miEAA, miRTarBase mature

microRNAs (4):
mmu-miR-19b-3p mmu-miR-223-3p mmu-miR-301b-3p mmu-miR-883b-5p

microRNA set: Ankra2
